# 2-Aminoadipic 2-Oxoadipic Aciduria

Organism: Rattus norvegicus
Source: SMPDB, Enrichment Map gene sets
Note: members projected from human orthologs

Genes (13):
Aadat, Aass, Acat1, Aldh7a1, Dhtkd1, Dld, Dlst, Echs1, Gcdh, Hadh, Pipox, Slc25a2, Slc7a2

Identifier: SMP0000719
